Organism: Homo sapiens
Source: Probes & Drugs

Targets (11):
- ADRA1A (adrenoceptor alpha 1A): cellular pActivity 6.69
- ADRA2A (adrenoceptor alpha 2A): biochemical pActivity 5.22
- DRD1 (dopamine receptor D1): biochemical pActivity 4.79
- DRD3 (dopamine receptor D3): biochemical pActivity 6.42
- HTR1A (5-hydroxytryptamine receptor 1A): biochemical pActivity 8.02
- KCNH2 (potassium voltage-gated channel subfamily H member 2): biochemical pActivity 5.0
- OPRM1 (opioid receptor mu 1): biochemical pActivity 5.57
- REP: biochemical pActivity 5.63
- SLC6A2 (solute carrier family 6 member 2): biochemical pActivity 5.58
- SLC6A3 (solute carrier family 6 member 3): biochemical pActivity 5.53
- SLC6A4 (solute carrier family 6 member 4): biochemical pActivity 5.32

Compound: OXYFEDRINE
